Organism: Homo sapiens
Source: ChEA3 tissue library, retina
Content: genes co-expressed with the factor in samples of this tissue

Co-expressed genes (300):
RECK, FILIP1L, COL12A1, HIC1, ZMAT3, GDF5, DPP4, BDNF, ADAMTS2, FAT1, SERF1AP1, RND3, PDE5A, DSEL, CDY4P, CPED1, TWSG1, ANPEP, MYLK, AGKP1, TRPA1, COL5A2, BNC2, DRAM1, TNFRSF11B,
COL6A3, VGLL3, PALLD, GASK1B, ITGA1, UACA, TMEM217, EMILIN1, TNFRSF19, RAC2, SNAI2, USP44, MRGPRF, PTGER2, RP11-100G15.10, HBD, PCOLCE, FOXF1, KDELR3, PDGFRA, RP11-404P21.9, BDKRB2, PDLIM1, B3GNTL1P1, CD99,
GLIPR2, COL6A2, LATS2, EXT1, GALNT5, F3, ANTXR1, CTF2P, LTBP1, RBMS3, PAMR1, TRAM1, RIC1, CD248, TRIM5, ATP13A3, AP000350.6, CRIM1, ATP2B4, CCN4, IL7R, RAB23, MYOCD, RIPOR3, C19orf67,
PRRX2, ANGPT1, ZNF469, S1PR2, FGF2, RP11-807C20.2, RPS12P5, TEX29, CHRM2, CYTH3, C6orf132, AC234582.1, ADAMTS5, PRELID3BP8, LPAR1, NABP1, LY96, FAM114A1, GNPTAB, STARD13, ACTG2, RP11-14I17.1, PSMA6P2, EYA4, FOXL1,
PHLDB1, ABCC4, TNC, CEACAMP9, FZD7, PXDN, FOXQ1, CEACAMP7, HSPE1P21, ANO4, ASCC3, GPR20, SEC24D, HGF, SNX33, FZD1, TGFB2, CLEC11A, SEC31A, RP11-170N16.2, CEACAMP8, KRASP1, FOXF2, AC009237.10, TMEM119,
CDC42EP5, TSHZ3, LRP1, C1orf198, CTD-2210A23.1, BDKRB1, CDKN1A, ECM1, PYCARD, RP1-136J15.1, HTR7P1, PTGS1, NFIC, SOCS1, CEP295NL, PHLDB2, COL1A2, PHACTR2, FERMT2, TMEM263, RHOJ, COL6A1, SRPX2, EEA1, INSYN2B,
OXTR, WNT5A, ELL2, VN1R96P, RAB13, DOCK5, CEACAMP6, MT1L, FGF5, CCDC68, GNG12, SHISA3, IL1R1, CNN3, RP1-140K8.3, OR52B6, REST, HSPG2, SHROOM2P1, ANKRD13A, ZCCHC24, PARVA, TRHDE, INPP4B, NID1,
DACT1, HOXB5, NEK6, TSC22D2, FRG1JP, PDGFC, BOK, LTBP2, F2R, MICALL1, WWC2, RIN3, AC093616.4, GLIS3, NECTIN3, BMP1, PSG10P, SCX, TP53, CASS4, AC139103.1, MYL9, MOSPD1, ACSL4, RP11-861L17.2,
LOX, GPRC5A, KANK2, BMPER, MEMO1P4, HSPB2-C11orf52, FHL3, PRDX6, ELF1, BAG2, LAMC1, KRT80, EHD2, C10orf62, LGALS2, ZNF703, SSH1, MSANTD3, CTHRC1, CEACAMP11, MYH9, RP4-744I24.4, PARP4, FNDC3B, SNRPGP5,
PCDH18, TBX3, RNF217, SH3RF2, TEAD1, MTND4LP9, CCDC80, CALD1, GBP3, SLC9A9, DIO2, NR2F2, TMEM47, JPH2, SLIT3, GPC1, MRPS21P9, RP11-611O2.3, PAPSS2, TRBV11-3, ARSJ, SIX4, CREB3L1, NEXN, HSPB1,
HHEX, RPL5P13, SMAD6, PGM5P4, BTN3A3, AC003958.1, KRT41P, DDR2, CLDN24, PALM2AKAP2, ATL3, PABPC1, CAVIN3, RUNX1, ACTN1, JAZF1, CLMP, KRT33B, IRS1, CDC50A, LSM3P4, APCDD1L, FRMD6, TEK, SLC47A1P1,
ACVRL1, MORF4L2P1, RP11-681H10.1, RP11-212D19.5, CAVIN2, SOD2P1, RP11-322D14.1, CDV3, OSBPL3, RP11-626I20.1, KLHL5, EDNRA, MMP1, LAMA4, PRRG1, AC013461.1, PSG5, DDI1, RBM7, CDK6, FSTL1, TICAM2, RP13-461N9.2, FTL, GBP1

Transcription factor: ARID5B (AT-rich interaction domain 5B)
